Organism: Homo sapiens
Source: Enrichr library Rummagene transcription factors
Set type: gene sets mined from supplementary tables of open-access papers
Resource: https://rummagene.com/

Genes (48):
ABHD17A, BTN2A1, BTN2A2, BTN2A3P, BUB1, BUB1B, CCNA2, CCNB1, CCNF, CDCA5, CLEC2L, CORO6, CTSG, CXCL1, CXCL2, CXCL3, DGKA, DHCR7, EXOC3L1, GFRA2, HESX1, HLA-DMB, IFI44, IFIT2, IL31RA,
ING5, KIF2C, KIF4A, KIF4B, PLK1, PROS1, PTTG1, PTTG2, PTTG3P, SAMD14, SAMHD1, SNRNP25, SOAT1, SORBS2, SP140, SP140L, SPC24, SPRY2, SREBF2, SYS1, TFRC, TRIP13, XAF1

Set: PMC10270496-cc9-5-e0929-s002.pdf-2-MYBL2 MYBL2
Study: PMC10270496
